# UGT1A7

Organism: Homo sapiens
Source: Harmonizome dataset Pathway Commons Protein-Protein Interactions
Set type: interacting protein
Association: protein-protein associations from low-throughput or high-throughput protein-protein interaction data
Measurement: association by data aggregation

UDP glucuronosyltransferase 1 family, polypeptide A7. This gene encodes a UDP-glucuronosyltransferase, an enzyme of the glucuronidation pathway that transforms small lipophilic molecules, such as steroids, bilirubin, hormones, and drugs, into water-soluble, excretable metabolites. This gene is part of a complex locus that encodes several UDP-glucuronosyltransferases. The locus includes thirteen unique alternate first exons followed by four common exons. Four of the alternate first exons are considered pseudogenes. Each of the remaining nine 5' exons may be spliced to the four common exons, resulting in nine proteins with different N-termini and identical C-termini. Each first exon encodes the substrate binding site, and is regulated by its own promoter. The enzyme encoded by this gene has moderate glucuronidase activity with phenols. [provided by RefSeq, Jul 2008] (NCBI Entrez Gene Database, 54577)

Genes (8):
PRKCE, UGT1A1, UGT1A10, UGT1A3, UGT1A4, UGT1A6, UGT1A8, UGT1A9

Link: http://www.ncbi.nlm.nih.gov/gene/54577
